# melanoblast

Organism: Danio rerio
Source: ZFIN single-gene phenotypes, by affected structure or process
Aspect: zebrafish anatomy

A cell that originates from the neural crest and differentiates into a pigment cell.

Genes whose perturbation gives this phenotype (12):
- ap3d1 (adaptor related protein complex 3 subunit delta 1): (decreased distribution) ap3d1<j1136i/j1136i> (AB) ZDB-PUB-220712-13
- dmxl2 (Dmx like 2): (neural crest cell aggregated) dmxl2<t21192/t21192> ZDB-PUB-140513-29; (neural crest cell aggregated) WT + MO1-dmxl2 + MO1-tp53 ZDB-PUB-140513-29
- galcb (galactosylceramidase b): (decreased amount) AB + MO1-galcb ZDB-PUB-201002-220
- h2az2a (H2A.Z variant histone 2a): (decreased amount) w47Tg + MO1-h2az2a ZDB-PUB-200227-2
- kita (KIT proto-oncogene, receptor tyrosine kinase a): (decreased amount) kita<b5/b5> ZDB-PUB-001017-1; (aggregated) kita<b5/b5> ZDB-PUB-001017-1; (aggregated) kita<tm63a> ZDB-PUB-001017-1; 2 more
- pax3a (paired box 3a): (decreased amount) WT + MO3-pax3a ZDB-PUB-080422-3
- pcdh10a (protocadherin 10a): (mislocalised) vu234Tg; w47Tg + MO2-pcdh10a ZDB-PUB-180401-3
- sox10 (SRY-box transcription factor 10): (decreased amount) sox10<t3/t3> ZDB-PUB-001017-1; (decreased amount) sox10<tw2/tw2> ZDB-PUB-001017-1; (decreased amount) sox10<tw11/tw11> ZDB-PUB-001017-1; 4 more
- tfec (transcription factor EC): (decreased amount) tfec<ba6/ba6> ZDB-PUB-210114-18; (absent) tfec<ba6/ba6> ZDB-PUB-210114-18
- trpm7 (transient receptor potential cation channel, subfamily M, member 7): (decreased pigmentation) trpm7<tz310c/tz310c> ZDB-PUB-001017-1
- tyr (tyrosinase): (unpigmented) tyr<tk20/tk20> ZDB-PUB-001017-1
- zic2b (zic family member 2 (odd-paired homolog, Drosophila) b): (aggregated) WT + MO2-zic2b ZDB-PUB-130610-54; (mislocalised) WT + MO2-zic2b ZDB-PUB-130610-54

Identifier: ZFA:0009249
Synonyms: melanoblasts
Parent terms: is a anatomical entity; is a cell
